Organism: Rattus norvegicus
Source: miEAA, GO Annotations indirect mature

microRNAs (3):
- rno-miR-144-3p
- rno-miR-146a-5p
- rno-miR-344b-1-3p

microRNA set: response to peptidoglycan (GO:0032494)
